Disease: COG7-CDG
Species: Homo sapiens
Database: Orphanet rare diseases and associated genes
Description: COG7-CDG is a congenital disorder of glycosylation characterised by dysmorphism, skeletal dysplasia, hypotonia, hepatosplenomegaly, jaundice, cardiac insufficiency, recurrent infections and epilepsy. To date, it has been described in two infants, both of whom died within the first three months of life. The syndrome is caused by a mutation in the gene encoding COG-7 (chromosome 16), a subunit of the oligomeric Golgi complex.
Identifier: ORPHA:79333
Parent terms: is a Congenital disorder of glycosylation with cardiac malformation as a major feature; is a Multiple congenital anomalies/dysmorphic syndrome-intellectual disability; is a Defect in conserved oligomeric Golgi complex; is a Congenital disorder of glycosylation with skin involvement; is a Congenital disorder of glycosylation with epilepsy as a major feature; is a Genetic multiple congenital anomalies/dysmorphic syndrome-intellectual disability

Associated genes (1):
- COG7 (component of oligomeric golgi complex 7): disease-causing germline mutation(s), PMID:20301507
